Presynaptic congenital myasthenic syndromes ORPHA:98914
Homo sapiens, Enrichr library Orphanet Augmented 2021

Set type: genes associated with a disease
Resource: http://www.orphadata.org/

Genes (110):
SLC25A1, MAP1B, DNM1, ASTN1, NYAP1, SHC3, ZNF423, BSN, CLVS2, BRSK2, AGRN, KIF1A, TMEM179, TSPAN11, PCDH8, NACAD, PHF21B, ASIC2, PIANP, ANK2, LRCH2, SCRT1, PSD2, CNTN2, VAMP1,
PCDHGC4, GDAP1L1, SEMA5B, EFNB3, MAP6, BRSK1, INA, MEIS3, ADCYAP1R1, NSG2, COL13A1, GAL3ST3, APLP1, KLC1, SLC5A7, SYT1, CSRNP3, TTBK1, CNTFR, BRINP1, MEGF8, RIMS4, FBLL1, TAGLN3, JPH3,
STXBP1, CELF3, ST8SIA3, STMN2, ABCG4, NMNAT2, CADM3, GAP43, SNAP25, CHAT, VAT1L, PTPRS, CHRNA4, MAGEL2, LRRC4B, NCAN, TUBB2B, CRMP1, NLGN2, LINGO1, DCLK1, LRRTM1, OPCML, ACTL6B, SYT4,
FAM171A2, SNAP91, C2CD4C, ATP2B3, TMEM151B, NRXN2, CLIP3, TCEAL7, REEP2, CACNG7, DCLK2, TMEM59L, SLC18A3, ELAVL3, NDRG4, MYO9A, SRRM3, SULT4A1, SLC8A2, SCG2, CACNA1B, KCNC1, NEFM, ZDHHC22, MAPK4,
TMEM35A, KIF5A, SYT2, GRIA2, MAPK8IP1, CDK5R2, ADGRB2, KCNQ2, PURG, PRRT2
